negative regulation of extracellular matrix assembly
Homo sapiens, Gene Ontology annotations

Any process that stops, prevents or reduces the frequency, rate or extent of extracellular matrix assembly.

Identifier: GO:1901202
Synonyms: down regulation of extracellular matrix assembly; down-regulation of extracellular matrix assembly; downregulation of extracellular matrix assembly
Parent terms: is a regulation of extracellular matrix assembly; is a negative regulation of extracellular matrix organization
Regulates: negatively regulates extracellular matrix assembly
Aspect: biological process
Evidence codes: IDA direct assay; IGI genetic interaction; IMP mutant phenotype; NAS non-traceable author statement

Genes annotated directly (11):
- MIR145 (microRNA 145): acts upstream of, IGI with TGFB1 (occurs in aortic smooth muscle cell) PMID:25323858 | involved in, IMP PMID:25704091
- MIR18A (microRNA 18a): involved in, IMP PMID:28131417
- MIR19A (microRNA 19a): acts upstream of, IDA (occurs in fibroblast of cardiac tissue) PMID:27098600
- MIR19B1 (microRNA 19b-1): acts upstream of, IDA (occurs in fibroblast of cardiac tissue) PMID:27098600
- MIR27B (microRNA 27b): acts upstream of, IDA (occurs in fibroblast of lung) PMID:28095798
- MIR29B1 (microRNA 29b-1): involved in, NAS (part of negative regulation of cellular response to transforming growth factor beta stimulus; occurs in fibroblast of the aortic adventitia) PMID:22269326
- MIR483 (microRNA 483): acts upstream of, IDA (occurs in trabecular meshwork cell) PMID:26747772
- MIR9-1 (microRNA 9-1): acts upstream of, IMP (occurs in fibroblast of lung; occurs in mesothelial cell) PMID:26315535
- MIR98 (microRNA 98): acts upstream of, IMP (occurs in fibroblast of cardiac tissue) PMID:28251559
- PPARG (peroxisome proliferator activated receptor gamma): involved in, IDA PMID:25704091
- TGFBR3 (transforming growth factor beta receptor 3): involved in, IMP (occurs in cardiac atrium fibroblast) PMID:30729664
